ovarian cumulus expansion
Macaca mulatta, Gene Ontology annotations

Increase in size of the cumulus surrounding the oocyte including change in morphology due to proliferation and dispersion of cumulus cells.

Identifier: GO:0001550
Parent terms: is a ovulation cycle process; is a developmental growth; part of antral ovarian follicle growth; part of fused antrum stage
Aspect: biological process
Evidence codes: IEA electronic annotation

Genes annotated directly (2):
- BMPR1B (bone morphogenetic protein receptor type 1B): involved in, IEA
- TNFAIP6 (TNF alpha induced protein 6): involved in, IEA
